Gene set: Dystonia 1
Species: Homo sapiens
Database: Enrichr library Rare Diseases GeneRIF Gene Lists
Set type: genes associated with a disease
Resource: https://www.ncbi.nlm.nih.gov/gene/about-generif

Genes (155):
SOX2, C9orf72, ATP2C1, RASD2, PNKP, FA2H, HTT, PLEKHG2, PRKN, UFM1, GCH1, DST, ADAR, SLC6A8, SLC6A3, SLC6A4, ATXN2, PPP1CA, PRRT2, MED20, OGT, SMPD1, GCHFR, FOXG1, SLC20A2,
TAF1, ARSG, TPI1, PNKD, COL6A3, ECM1, SLC30A10, GAMT, CACNA1A, DNAJC12, PCBD1, ANK2, CLCN1, L2HGDH, ATCAY, TRAK1, SYNE2, HTR2A, CA8, HTRA2, GCDH, COPS4, TOR1B, BMP4, ATXN3,
VAC14, QDPR, SGCE, SERAC1, HSPA8, PINK1, TOR1A, DYT13, SCN1A, ATP13A2, TIMM9, CAV1, CHRNA4, SPG7, NKX2-1, SLC2A1, COX20, DYT7, DMD, TACO1, HLA-A, BCL2, FOS, ANO3, TH,
ANPEP, SLC16A2, PLP1, PTGS1, DNM1L, SLC39A8, ATAD3A, DRD1, SQSTM1, TOR1AIP1, SPR, PARK7, HGS, TBP, PTS, HPCA, MT-ND1, POMT1, DRD2, CACNA1B, HPRT1, PSEN1, SYNJ1, ARX, ABCD1,
MT-ND6, GNAL, LRRK2, WDR45, THAP1, DRD3, ATAD3B, GBA1, SLC19A3, ECHS1, DRD5, MT-ATP6, UBA5, SUCLG1, ATXN1, DYT17, PDHA1, ABCB1, SURF1, ATXN8, TIMM10, ADCY5, ATAD3C, SLC18A2, ATP1A1,
SUCLA2, CIZ1, MECP2, BDNF, SPG11, ATP1A3, APOE, CYP2D6, MT-ND3, NALCN, SYNE3, CAMTA2, SCN8A, TIMM8A, PANK2, CDKL5, SYNE1, PLA2G6, EIF2S1, HLA-B, HCFC1, HLA-DRB1, HLA-DQB1, CASK, BCAP31,
TOR1AIP2, FBXO7, FOXC2, TUBB4A, PRKRA
